# hereditary choroidal atrophy

Organism: Homo sapiens
Source: Harmonizome dataset DISEASES Text-mining Gene-Disease Association Evidence Scores
Set type: disease
Association: gene-disease associations from automated text-mining of biomedical literature
Measurement: association by text-mining

Genes (19):
PRPH2, GUCA1A, GUCY2D, PITPNA, UNC119, RIMS1, TIMP3, ABCA4, RING1, AIPL1, EFEMP1, ERG, ARRB2, RCVRN, PLIN2, PAFAH1B1, NPR1, GUCY2C, PROM1
